Organism: Homo sapiens
Source: Harmonizome dataset TISSUES Curated Tissue Protein Expression Evidence Scores
Set type: tissue
Association: protein-tissue associations by integrating evidence from manual literature curation
Measurement: association by literature curation

Genes (122):
- ABCB5 (ATP binding cassette subfamily B member 5)
- ABCE1 (ATP binding cassette subfamily E member 1)
- ABTB2 (ankyrin repeat and BTB domain containing 2)
- ADGRE5 (adhesion G protein-coupled receptor E5)
- AIG1 (androgen induced 1)
- ALAS1 (5'-aminolevulinate synthase 1)
- ANKRD34B (ankyrin repeat domain 34B)
- ANXA13 (annexin A13)
- ANXA2 (annexin A2)
- ANXA7 (annexin A7)
- ASMTL (acetylserotonin O-methyltransferase like)
- ASPM (assembly factor for spindle microtubules)
- ATG9A (autophagy related 9A)
- ATIC (5-aminoimidazole-4-carboxamide ribonucleotide formyltransferase/IMP cyclohydrolase)
- B3GALT1 (beta-1,3-galactosyltransferase 1)
- B3GALT5 (beta-1,3-galactosyltransferase 5)
- BTF3 (basic transcription factor 3)
- CACUL1 (CDK2 associated cullin domain 1)
- CAD (carbamoyl-phosphate synthetase 2, aspartate transcarbamylase, and dihydroorotase)
- CAMLG (calcium modulating ligand)
- CARS2 (cysteinyl-tRNA synthetase 2, mitochondrial)
- CASZ1 (castor zinc finger 1)
- CD44 (CD44 molecule (IN blood group))
- CDC20 (cell division cycle 20)
- CDH17 (cadherin 17)
- CDK5RAP3 (CDK5 regulatory subunit associated protein 3)
- CEACAM1 (CEA cell adhesion molecule 1)
- CLDN7 (claudin 7)
- CLIC5 (CLIC family member 5)
- CLRN3 (clarin 3)
- CRYBG3 (crystallin beta-gamma domain containing 3)
- CS (citrate synthase)
- CTNNB1 (catenin beta 1)
- DDOST (dolichyl-diphosphooligosaccharide--protein glycosyltransferase non-catalytic subunit)
- DEAF1 (DEAF1 transcription factor)
- E2F3 (E2F transcription factor 3)
- EFR3A (EFR3 homolog A)
- EIF6 (eukaryotic translation initiation factor 6)
- EREG (epiregulin)
- FAM156A (family with sequence similarity 156 member A)
- FCGRT (Fc gamma receptor and transporter)
- FOXH1 (forkhead box H1)
- FTH1 (ferritin heavy chain 1)
- GAPDH (glyceraldehyde-3-phosphate dehydrogenase)
- GGT6 (gamma-glutamyltransferase 6)
- GOLGA2 (golgin A2)
- GSDMB (gasdermin B)
- GTF2I (general transcription factor IIi)
- HAUS7 (HAUS augmin like complex subunit 7)
- HEATR6 (HEAT repeat containing 6)
- HKDC1 (hexokinase domain containing 1)
- IGF2BP2 (insulin like growth factor 2 mRNA binding protein 2)
- INTS8 (integrator complex subunit 8)
- IQCB1 (IQ motif containing B1)
- ITPA (inosine triphosphatase)
- KIF18A (kinesin family member 18A)
- KLHL24 (kelch like family member 24)
- LARP1B (La ribonucleoprotein 1B)
- LGALS12 (galectin 12)
- MCMDC2 (minichromosome maintenance domain containing 2)
- MCRS1 (microspherule protein 1)
- MGLL (monoglyceride lipase)
- MRPL49 (mitochondrial ribosomal protein L49)
- MSL1 (MSL complex subunit 1)
- MYO10 (myosin X)
- NCF2 (neutrophil cytosolic factor 2)
- NDUFB9 (NADH:ubiquinone oxidoreductase subunit B9)
- NEUROG3 (neurogenin 3)
- NFKB1 (nuclear factor kappa B subunit 1)
- NIP7 (nucleolar pre-rRNA processing protein NIP7)
- NOS2 (nitric oxide synthase 2)
- NOTUM (notum, palmitoleoyl-protein carboxylesterase)
- NOXA1 (NADPH oxidase activator 1)
- NR4A1 (nuclear receptor subfamily 4 group A member 1)
- OSBPL2 (oxysterol binding protein like 2)
- PAXIP1 (PAX interacting protein 1)
- PEDS1 (plasmanylethanolamine desaturase 1)
- PEDS1-UBE2V1 (PEDS1-UBE2V1 readthrough)
- PEX19 (peroxisomal biogenesis factor 19)
- PGK1 (phosphoglycerate kinase 1)
- PLCL1 (phospholipase C like 1 (inactive))
- PTOV1 (PTOV1 extended AT-hook containing adaptor protein)
- PYGB (glycogen phosphorylase B)
- RAN (RAN, member RAS oncogene family)
- RAP1B (RAP1B, member of RAS oncogene family)
- RNF40 (ring finger protein 40)
- RNGTT (RNA guanylyltransferase and 5'-phosphatase)
- RPL13 (ribosomal protein L13)
- RPL3 (ribosomal protein L3)
- RPL9 (ribosomal protein L9)
- RPS15A (ribosomal protein S15a)
- RPS20 (ribosomal protein S20)
- RPS29 (ribosomal protein S29)
- RPS3 (ribosomal protein S3)
- RPS6 (ribosomal protein S6)
- RPS8 (ribosomal protein S8)
- RUVBL1 (RuvB like AAA ATPase 1)
- SDAD1 (SDA1 domain containing 1)
- SDCBP (syndecan binding protein)
- SLC11A2 (solute carrier family 11 member 2)
- SLC25A3 (solute carrier family 25 member 3)
- SLC35E1 (solute carrier family 35 member E1)
- SMAD2 (SMAD family member 2)
- SPIB (Spi-B transcription factor)
- SRP14 (signal recognition particle 14)
- SRSF1 (serine and arginine rich splicing factor 1)
- ST7L (suppression of tumorigenicity 7 like)
- SULT1A1 (sulfotransferase family 1A member 1)
- SUMO1 (small ubiquitin like modifier 1)
- TGM2 (transglutaminase 2)
- TICRR (TOPBP1 interacting checkpoint and replication regulator)
- TMC5 (transmembrane channel like 5)
- TPD52 (tumor protein D52)
- TUBB (tubulin beta class I)
- TYMS (thymidylate synthetase)
- UBE2S (ubiquitin conjugating enzyme E2 S)
- UMPS (uridine monophosphate synthetase)
- VAV2 (vav guanine nucleotide exchange factor 2)
- WWOX (WW domain containing oxidoreductase)
- ZG16 (zymogen granule protein 16)
- ZNF28 (zinc finger protein 28)
- ZZZ3 (zinc finger ZZ-type containing 3)

Gene set: rectum
The terminal part of the intestine from the sigmoid flexure to the anus. (BRENDA Tissue and Enzyme Source Ontology, BTO_0001158)
